Cell type: Juxtaglomerular cells
Species: Homo sapiens
Database: PanglaoDB
Organ: Kidney
Germ layer: Mesoderm

Other markers (6):
- CNN1 (calponin 1)
- MYH11 (myosin heavy chain 11)
- TH (tyrosine hydroxylase)
- TRPV4 (transient receptor potential cation channel subfamily V member 4)
- ACTA2 (actin alpha 2, smooth muscle)
- REN (renin)
